HELLP syndrome
Homo sapiens, Enrichr library Rare Diseases AutoRIF ARCHS4 Predictions

Set type: genes associated with a disease
Resource: https://amp.pharm.mssm.edu/geneshot/

Genes (200):
ABCD1, ABCG8, ACAA1, ACOX2, ACSL1, ACSM5, ADH1A, ADH1B, ADH1C, ADH6, AFM, AGT, AGXT, AKR1C4, ALB, ALDH4A1, AMBP, ANG, ANGPTL3, ANXA11, AOX1, APCS, APOA5, APOC1, APOC2,
APOC3, APOC4-APOC2, APOH, ARAP1, ARG1, ARHGEF10L, ASGR2, ASL, BAAT, BCL3, BHMT2, C1R, C1RL, C1S, C2, C3, C3P1, C4A, C4B, C4BPA, C5, C6, C8A, C8B, C9,
CD68, CEBPB, CERS2, CES1, CFB, CFH, CFHR2, CFHR5, CHMP4B, CPB2, CREG1, CTDSP1, CTSZ, CYP27A1, CYP2C8, CYP2C9, CYP2D6, CYP2E1, CYP4A11, CYP4F2, CYP8B1, DPYS, EHD1, EPHX1, F11,
F13B, F2, F5, F7, F9, FCGRT, FGA, FGB, FGG, FGL1, FTCD, FURIN, G6PC1, GAA, GJB1, GLYCTK, GNS, GRINA, GRN, GYS2, H6PD, HAO1, HGD, HGFAC, HNMT,
HP, HPD, HPN, HPR, HPX, HRG, HSD17B6, IGF2R, IL13RA1, INHBC, ISY1-RAB43, ITIH1, ITIH3, ITIH4, KHNYN, KNG1, LAMP1, LRG1, LRP10, MAN2B1, MAPKAPK2, MAT1A, MBL2, MGAT1, MGAT4B,
MOGS, MST1, MTND4P20, MVP, MYO9B, NAGLU, NINJ1, NR1H4, NR1I2, NUCB1, OAF, OGFR, ORM1, ORM2, OSGIN1, OTC, PAH, PC, PCK2, PLEKHO2, PLG, PLGLB2, PON1, POR, PROC,
PRODH2, PXDC1, RAB5C, RP4-608O15.3, RP5-966M1.6, RRBP1, RXRA, SAA4, SBNO2, SDF4, SDS, SEC16B, SELENOP, SERPINA1, SERPINA4, SERPINC1, SERPIND1, SERPINF2, SERPING1, SLC15A3, SLC22A1, SLC22A7, SLC25A47, SLC2A2, SLC38A10,
SLC38A3, SLC39A14, SLCO1B1, SPSB1, SQOR, STEAP3, TBC1D2B, TDO2, TF, TGOLN2, TLN1, TMBIM1, TMEM127, TNFRSF1A, TNIP1, TNS3, TOM1, TRIM25, UGT1A4, UGT2B10, UGT2B4, UGT2B7, UROC1, VTN, ZDHHC5
